host cell viral assembly compartment
Aspergillus nidulans FGSC A4, Gene Ontology annotations

A membrane-bounded compartment that forms in the cytoplasm of the host cell, in which virus assembly takes place.

Identifier: GO:0072517
Synonyms: host cell virion assembly compartment; viral assembly compartment; virion assembly compartment
Parent terms: is a host intracellular membrane-bounded organelle; is a cytoplasmic viral factory
Aspect: cellular component
Evidence codes: IEA electronic annotation

Genes annotated directly (1):
- ANIA_03841 (putative phosphoinositide phosphatase (Sac1)): located in, IEA
